# SRF and miRs in Smooth Muscle Differentiation and Proliferation(Homo sapiens)

Organism: Homo sapiens
Source: Harmonizome dataset WikiPathways Pathways 2014
Set type: pathway

Genes (18):
CAMK2D CCND2 ELK1 KLF4 MEF2A MEF2B MEF2C MEF2D MIR133A1 MIR133A2 MIR143 MIR145 MIR199A1 MIR214 MIR3120 MYOCD NKX2-5 SRF

Link: http://www.wikipathways.org/instance/WP1991_r82940
